Compounds and their targets, DGIdb
Organism: Homo sapiens

BOHEMINE: CDK2 (inhibitor; GuideToPharmacology); CDK1 (inhibitor; GuideToPharmacology)
BMS-265246: CDK2 (inhibitor; GuideToPharmacology); CDK1 (inhibitor; GuideToPharmacology)
QR-6401: CDK2 (inhibitor; GuideToPharmacology); CDK1 (inhibitor; GuideToPharmacology)
PURVALANOL A: CDK2 (inhibitor; GuideToPharmacology); CDK4 (inhibitor; GuideToPharmacology); CDK5 (inhibitor; GuideToPharmacology)
BS-181: CDK2 (inhibitor; GuideToPharmacology); CDK7 (inhibitor; GuideToPharmacology)
MK-8776: CDK2 (inhibitor; GuideToPharmacology); CHEK1 (inhibitor; GuideToPharmacology)
COMPOUND 3 [PMID: 19097791]: CDK2 (inhibitor; GuideToPharmacology); PRKCZ (inhibitor; GuideToPharmacology)
PMID26161698-Compound-17: CDK3 (TTD); CDK4 (TTD)
RO-0506220: CDK4 (DTC)
Imidazo pyridine derivative 3: CDK4 (TTD)
PD-332991: CDK4 (TTD); CDK6 (TTD); DRD2 (TTD)
AG-24322: CDK4 (inhibitor; ChEMBL); CDK2 (inhibitor; ChEMBL); CDK1 (inhibitor; ChEMBL)
RIBOCICLIB SUCCINATE: CDK4 (inhibitor; ChEMBL, TTD); CDK6 (inhibitor; ChEMBL, TTD)
RO-0505124: CDK4 (inhibitor; DTC, GuideToPharmacology); STK36 (inhibitor; GuideToPharmacology)
FASCAPLYSIN: CDK4 (inhibitor; GuideToPharmacology)
CDK4 INHIBITOR II: CDK4 (inhibitor; GuideToPharmacology); CDK2 (inhibitor; GuideToPharmacology)
CDK4 INHIBITOR: CDK4 (inhibitor; GuideToPharmacology); CDK2 (inhibitor; GuideToPharmacology); CDK1 (inhibitor; GuideToPharmacology)
EBVACICLIB: CDK4 (inhibitor; GuideToPharmacology); CDK2 (inhibitor; GuideToPharmacology); CDK6 (inhibitor; GuideToPharmacology)
CROZBACICLIB: CDK4 (inhibitor; GuideToPharmacology); CDK6 (inhibitor; GuideToPharmacology)
CP-10: CDK4 (inhibitor; GuideToPharmacology); CDK6 (inhibitor; GuideToPharmacology)
BSJ-03-123: CDK4 (inhibitor; GuideToPharmacology); CDK6 (inhibitor; GuideToPharmacology)
BSJ-03-204: CDK4 (inhibitor; GuideToPharmacology); CDK6 (inhibitor; GuideToPharmacology)
ULECACICLIB: CDK4 (inhibitor; GuideToPharmacology); CDK6 (inhibitor; GuideToPharmacology)
INIXACICLIB: CDK4 (inhibitor; GuideToPharmacology); CDK6 (inhibitor; GuideToPharmacology)
CIMPUCICLIB: CDK4 (inhibitor; GuideToPharmacology); CDK6 (inhibitor; GuideToPharmacology)
NARAZACICLIB: CDK4 (inhibitor; GuideToPharmacology); NUAK1 (inhibitor; GuideToPharmacology); CDK6 (inhibitor; GuideToPharmacology)
LEROCICLIB: CDK4 (inhibitor; GuideToPharmacology, TTD); CDK6 (inhibitor; GuideToPharmacology, TTD)
Flavonoid derivative 7: CDK5 (TTD)
PMID26161698-Compound-18: CDK5 (TTD)
(2R)-2-({9-(1-METHYLETHYL)-6-[(4-PYRIDIN-2-YLBENZYL)AMINO]-9H-PURIN-2-YL}AMINO)BUTAN-1-OL: CDK5 (inhibitor; GuideToPharmacology); CDK1 (inhibitor; GuideToPharmacology)
6-BROMOINDIRUBIN-3'-OXIME: CDK5 (inhibitor; GuideToPharmacology); CDK1 (inhibitor; GuideToPharmacology)
(S)-CR8: CDK5 (inhibitor; GuideToPharmacology); DYRK1A (inhibitor; GuideToPharmacology); CDK1 (inhibitor; GuideToPharmacology)
TRILACICLIB DIHYDROCHLORIDE: CDK6 (inhibitor; ChEMBL); CDK4 (inhibitor; ChEMBL)
TIBREMCICLIB: CDK6 (inhibitor; GuideToPharmacology); CDK4 (inhibitor; GuideToPharmacology)
BSJ-04-132: CDK6 (inhibitor; GuideToPharmacology); CDK4 (inhibitor; GuideToPharmacology)
DALPICICLIB: CDK6 (inhibitor; GuideToPharmacology); CDK4 (inhibitor; GuideToPharmacology); RB1 (JAX-CKB)
PMID26161698-Compound-34: CDK7 (TTD)
Pyrazolo-triazine derivative 1: CDK7 (TTD)
LY3405105: CDK7 (inhibitor; GuideToPharmacology)
THZ1: CDK7 (inhibitor; GuideToPharmacology); EML4 (JAX-CKB); ALK (JAX-CKB)
